Organism: Homo sapiens
Source: Harmonizome dataset DepMap CRISPR Gene Dependency
Set type: cell line
Association: gene-cell line associations by sensitivity of cell line to gene knockdown
Measurement: relative cell proliferation

Genes (281):
FOXR1, C7orf25, GTPBP1, GTPBP2, DNAJB14, GEN1, FLG, NAA80, GAS2L1, SLA, UGGT1, MED12L, ZFAND6, OR13C3, APBA3, VTA1, CAMK2B, OR2H2, STXBP2, PINX1, PARVG, WFDC1, PLEKHA4, HEMK1, DPH5,
HECW1, CDH2, ADRA1A, TUT4, CPXCR1, PLA2G4B, KRT18, TMEM106C, NME6, CALB2, HS2ST1, RAD50, CREBBP, TMOD2, ARR3, BCAR3, HMGCLL1, ZNF565, KLHDC7A, MORC2, KRTAP9-8, HPS4, RTCA, ZNF563, CSRNP3,
GPRC5D, RIC8A, TGM7, KRT14, LPAR1, C2orf78, GNG7, MIMS2, TGFB1, COQ10A, PCYOX1, RNF19A, CDCA7, SLC7A10, ASNS, PDGFRL, ZC3H12B, TNFSF9, EIF2AK4, ACAA1, OR5J2, NRAP, IL4I1, SLFN5, PCDHGA7,
DCTD, RIPPLY1, PEMT, CHST11, SIAH2, CDIP1, SNX21, TBX6, MYPN, CREB3L3, HYCC1, LGALS1, COL7A1, SAPCD1, DRAM2, VSTM4, ALKBH3, EVA1A, LRRC42, FGFR1, TRH, SLC25A23, USP16, ITGA2B, SURF2,
POU3F1, MMP21, CTNNA1, ZNF621, POMC, DDX19A, FKBPL, GUCY2F, DPH2, SHANK1, AKAP11, KDSR, SETD6, AGGF1, GABARAP, MRPL22, DPH6, KRTDAP, LCE1D, HERC2, C2CD2, ADISSP, EXT2, RNASEH2A, OR10Z1,
TMCO6, SMAGP, KAT2A, ZC3H6, LYPD3, DIAPH3, GTF3C6, TEX35, TRIM62, SELENON, DBNL, RHAG, WHAMM, SFT2D3, WFIKKN1, OR13F1, CASTOR1, TACC1, TMEM150A, C9orf152, CDV3, SYNC, MRPL30, HSD17B2, ZNF395,
CCL22, RBM45, NARS2, SNX14, SIDT1, HOXB8, ZNF236, STOX1, B3GAT3, PLAC8, KCTD17, LENEP, RAMP2, DHX35, POLG2, MEST, NQO1, NHERF4, OXCT2, CNOT11, FOXO3B, CCDC144A, BBS7, TICAM2, ABCG4,
POLG, MDK, POSTN, GATB, PKD2, NEURL4, ARHGEF12, FAM20B, B3GALNT2, GALP, RNASE8, ALDH9A1, LOC391003, OR51I2, CHRNA9, C22orf42, BRAP, REEP5, COQ9, C1QTNF5, ZFYVE16, CADPS2, GDF6, PMVK, TMEM39B,
HEATR3, RP9, ZNF713, NEMP1, ASGR1, LAMA4, CEPT1, CDRT15L2, SUN2, CNN2, TRMT61A, SEPTIN2, C1D, PRR23B, WDFY2, BCAR1, TASOR, VDAC3, DPH1, GCHFR, ELMO2, GFM2, BABAM1, AASDHPPT, TCTN3,
TWSG1, ADAMTS12, RIF1, TMEM132A, KDM4B, GGCX, DPY19L1, FIS1, KRTAP4-5, MST1R, HSPA4L, FIBIN, MYL2, CTRL, SMTNL2, ANXA4, RNASEH2C, LIG1, C14orf180, CCNO, NOL3, GOLIM4, EZH1, EXT1, HEMK2,
GOLGA8R, ADCK2, GXYLT2, RCSD1, ALMS1, CDK20, PPP1R12B, FBXO27, GADD45GIP1, PCSK1N, CNTFR, SLC25A26, TEKT4, DHODH, THOP1, ITGA10, WDR76, ALOX12, ATP5MGL, MRPL20, ZMYND15, ATG12, EFNA3, SH3RF1, PEX6,
GPATCH1, H2BC17, SCNN1G, RBM7, FAM120AOS, ADAMTS13

Gene list: 639V
Urethral Urothelial Carcinoma cell line (Cancer Dependency Map)
Link: https://depmap.org/portal/cell_line/ACH-000973
